Organism: Homo sapiens
Source: Human Phenotype Ontology gene annotations

Genes with this phenotype in their diseases (46):
- TSEN54 (tRNA splicing endonuclease subunit 54): Pontocerebellar hypoplasia type 2 (ORPHA:2524, occasional)
- KIDINS220 (kinase D interacting substrate 220): spastic paraplegia, intellectual disability, nystagmus, and obesity (OMIM:617296, 1/1)
- TSEN34 (tRNA splicing endonuclease subunit 34): Pontocerebellar hypoplasia type 2 (ORPHA:2524, occasional)
- RBSN (rabenosyn, RAB effector): congenital myelofibrosis with anemia, neutropenia, developmental delay, and ocular abnormalities (OMIM:620939, 2/2)
- CLDN11 (claudin 11): leukodystrophy, hypomyelinating, 22 (OMIM:619328, 3/3)
- RARS1 (arginyl-tRNA synthetase 1): RARS-related autosomal recessive hypomyelinating leukodystrophy (ORPHA:438114, frequent)
- PIGA (phosphatidylinositol glycan anchor biosynthesis class A): NEURODEVELOPMENTAL DISORDER WITH EPILEPSY AND HEMOCHROMATOSIS (OMIM:301072, 1/6)
- SMG9 (SMG9 nonsense mediated mRNA decay factor): NEURODEVELOPMENTAL DISORDER WITH INTENTION TREMOR, PYRAMIDAL SIGNS, DYSPRAXIA, AND OCULAR ANOMALIES (OMIM:619995, 5/5)
- SDHB (succinate dehydrogenase complex iron sulfur subunit B): Isolated succinate-CoQ reductase deficiency (ORPHA:3208, occasional)
- AFG3L2 (AFG3 like matrix AAA peptidase subunit 2): spinocerebellar ataxia type 28 (OMIM:610246, 2/5)
- KDM5C (lysine demethylase 5C): intellectual developmental disorder, X-linked, syndromic, Claes-Jensen type (OMIM:300534)
- MTRR (5-methyltetrahydrofolate-homocysteine methyltransferase reductase): Methylcobalamin deficiency type cblE (ORPHA:2169, occasional)
- TUBA4A (tubulin alpha 4a): spastic ataxia 11, autosomal dominant (OMIM:621226, 12/12)
- TMEM63B (transmembrane protein 63B): developmental and epileptic encephalopathy 118 (OMIM:621250, 1/1)
- KAT6A (lysine acetyltransferase 6A): autosomal dominant intellectual disability-craniofacial anomalies-cardiac defects syndrome (OMIM:616268, 3/5)
- PDHA1 (pyruvate dehydrogenase E1 subunit alpha 1): pyruvate dehydrogenase E1-alpha deficiency (OMIM:312170, 1/1)
- ALDH18A1 (aldehyde dehydrogenase 18 family member A1): Autosomal dominant spastic paraplegia type 9A (ORPHA:447753, frequent)
- TSEN2 (tRNA splicing endonuclease subunit 2): Pontocerebellar hypoplasia type 2 (ORPHA:2524, occasional)
- MAL (mal, T cell differentiation protein (MAL blood group)): leukodystrophy, hypomyelinating, 28 (OMIM:620978, 1/1)
- RNU7-1 (RNA, U7 small nuclear 1): Aicardi-Goutieres syndrome 9 (OMIM:619487, 1/16)
- GDAP2 (ganglioside induced differentiation associated protein 2): spinocerebellar ataxia, autosomal recessive 27 (OMIM:618369, 1/2)
- EPG5 (ectopic P-granules 5 autophagy tethering factor): neurodevelopmental disorder with parkinsonism or other movement abnormalities (OMIM:621506, 2/2)
- VPS37A (VPS37A subunit of ESCRT-I): hereditary spastic paraplegia 53 (OMIM:614898, 9/9)
- SLC33A1 (solute carrier family 33 member 1): Autosomal dominant spastic paraplegia type 42 (ORPHA:171863, very frequent)
- SLC35C1 (solute carrier family 35 member C1): Leukocyte adhesion deficiency type II (ORPHA:99843, occasional)
- TSEN15 (tRNA splicing endonuclease subunit 15): Pontocerebellar hypoplasia type 2 (ORPHA:2524, occasional)
- KIF5A (kinesin family member 5A): hereditary spastic paraplegia 10 (OMIM:604187, 8/8)
- LBR (lamin B receptor): Pelger-Huet anomaly (OMIM:169400, 1/1)
- ATRX (ATRX chromatin remodeler): intellectual disability-hypotonic facies syndrome, X-linked, 1 (OMIM:309580)
- FA2H (fatty acid 2-hydroxylase): Autosomal recessive spastic paraplegia type 35 (ORPHA:171629, frequent)
- SEPSECS (Sep (O-phosphoserine) tRNA:Sec (selenocysteine) tRNA synthase): Pontocerebellar hypoplasia type 2 (ORPHA:2524, occasional)
- INPP4A (inositol polyphosphate-4-phosphatase type I A): neurodevelopmental disorder with growth impairment, quadriparesis, and poor or absent speech (OMIM:621354, 6/6)
- MTPAP (mitochondrial poly(A) polymerase): spastic ataxia 4 (OMIM:613672, 4/6); Autosomal recessive spastic ataxia-optic atrophy-dysarthria syndrome (ORPHA:254343, frequent)
- KDM2B (lysine demethylase 2B): neurodevelopmental disorder with congenital cardiac defects and variable renal and ocular abnormalities (OMIM:621474, 1/1)
- ASXL1 (ASXL transcriptional regulator 1): Bohring-Opitz syndrome (ORPHA:97297, frequent)
- SPG7 (SPG7 matrix AAA peptidase subunit, paraplegin): Spastic paraplegia type 7 (ORPHA:99013, frequent); hereditary spastic paraplegia 7 (OMIM:607259, 39/42)
- PNPT1 (polyribonucleotide nucleotidyltransferase 1): Combined oxidative phosphorylation defect type 13 (ORPHA:319514, occasional)
- SDHA (succinate dehydrogenase complex flavoprotein subunit A): Isolated succinate-CoQ reductase deficiency (ORPHA:3208, occasional)
- RTN2 (reticulon 2): hereditary spastic paraplegia 12 (OMIM:604805, 3/3)
- SDHD (succinate dehydrogenase complex subunit D): Isolated succinate-CoQ reductase deficiency (ORPHA:3208, occasional)
- RNU5B-1 (RNA, U5B small nuclear 1): neurodevelopmental disorder with seizures and joint laxity (OMIM:621302, 1/2)
- SPTAN1 (spectrin alpha, non-erythrocytic 1): DEVELOPMENTAL DELAY WITH OR WITHOUT EPILEPSY (OMIM:620540, 1/21)
- ATL1 (atlastin GTPase 1): Autosomal dominant spastic paraplegia type 3 (ORPHA:100984, very rare)
- KDM1A (lysine demethylase 1A): palatal anomalies-widely spaced teeth-facial dysmorphism-developmental delay syndrome (OMIM:616728); Palatal anomalies-widely spaced teeth-facial dysmorphism-developmental delay syndrome (ORPHA:477993, occasional)
- SDHAF1 (succinate dehydrogenase complex assembly factor 1): Isolated succinate-CoQ reductase deficiency (ORPHA:3208, occasional)
- SLC39A14 (solute carrier family 39 member 14): hypermanganesemia with dystonia 2 (OMIM:617013, 1/9)

Phenotype: Lower limb hypertonia
Identifier: HP:0006895
Parent terms: is a Limb hypertonia
